# shortened healthspan

Organism: Caenorhabditis elegans
Source: WormBase phenotype annotations

Animals exhibit a shortening of healthspan, the period within which animals are or appear to be generally healthy as indicated, for example, by mobility, compared to controls.

Genes whose perturbation gives this phenotype (1):
- phaf-1 (PHAF1 protein T01G9.2): (allele) WBPaper00066888

Identifier: WBPhenotype:0002672
Parent terms: is a healthspan phenotype
